Organism: Homo sapiens
Source: Probes & Drugs

Targets (6):
- FFP: biochemical pActivity 5.05
- FTL (ferritin light chain): biochemical pActivity 4.95
- KMT2A (lysine methyltransferase 2A): biochemical pActivity 5.1
- MAPK1 (mitogen-activated protein kinase 1): biochemical pActivity 5.0
- MEN1 (menin 1): biochemical pActivity 5.1
- RORC (RAR related orphan receptor C): biochemical pActivity 5.25

Compound: DOCETAXEL
